MP_ABNORMAL_MEAN_CORPUSCULAR_VOLUME
Mus musculus, MSigDB 2026.2.Mm, Mammalian Phenotype Ontology

deviation from normal for the average amount of space occupied by each red blood cell, calculated from the hematocrit and red cell count, in erythrocyte indices

Exact source: MP:0000226

Members (516):
1700025G04Rik, 4933430I17Rik, Aadacl4, Abcc2, Abcg5, Abcg8, Acbd3, Aco1, Acot2, Acsf2, Acta2, Adam5, Adamts18, Adcy1, Add1, Add2, Adgrf5, Adgrl4, Afmid, Agtrap, Ahsp, Aldh3a2, Alkbh8, Ampd3, Anapc13,
Anapc7, Ank1, Ankrd13c, Ap2a1, Apex2, Aplp2, Appl2, Areg, Arl6ip1, Arpc4, Asah1, Aspa, Aspg, Aspn, Asxl2, Atl2, Atp11c, Atp13a3, Atp4a, Atp5mk, Atp6v1b2, Atp6v1c1, Atp8b1, Atpaf1, Atrn,
Baat, Bag1, Bbs5, Bex6, Bicra, Bicral, Blvra, Bmp6, Bmp7, Bnip3l, Bola2, Brat1, Brip1, Bscl2, Btbd2, Btf3, Btg1, Btg2, Btrc, C2cd5, C9orf72, Cab39l, Cand1, Capza1, Carhsp1,
Cav1, Cblif, Ccdc59, Ccnt1, Cd276, Cdk4, Cdk5rap2, Cdk6, Cep43, Ces1f, Cfap69, Chn1, Chsy1, Ckb, Clcnkb, Cldn13, Clec10a, Clptm1, Clstn1, Cmpk2, Col11a2, Col4a5, Colgalt2, Cp, Cpe,
Cpox, Crlf2, Crlf3, Csnk1g1, Csnk1g2, Csnk2a2, Ctsa, Ctsm, Cuedc1, Cybb, D130043K22Rik, D16Ertd472e, Dact2, Dbn1, Dbnl, Dcaf10, Ddx17, Ddx6, Defb23, Dhx15, Diaph3, Dkk1, Dkk3, Dlec1, Dmtn,
Dnai2, Dnai4, Dnaja4, Dnajb14, Dnajc13, Dnajc7, Dock9, Dpp8, Dppa1, Dse, Dtx3l, Duox2, Dym, Egfem1, Ehf, Eid2b, Eif2ak1, Eif2b5, Elmod1, Enam, Epas1, Epb41, Epb41l5, Epb42, Epc1,
Eps15l1, Erfe, Esyt3, Exoc6, F2, Fam135a, Fam193a, Fam24b, Fam53b, Fanca, Fancf, Fate1, Fbxl20, Fbxo10, Fbxo36, Fbxo5, Fbxo7, Fcer1g, Fech, Fgf11, Fgg, Firrm, Fkbp10, Fkbp4, Fmo1,
Fosb, Foxo1, Foxo3, Foxp3, Gak, Gas7, Gatad2b, Gcgr, Gcsh, Gde1, Gdf2, Gimap6, Gipc3, Gjb3, Gkn2, Glra2, Gm4922, Gna11, Gnpda2, Gp1bb, Gpatch4, Gpi1, Gpn1, Gpr146, Gprc5c,
Gramd2b, Gt(ROSA)26Sor, Gtpbp10, Gzf1, Hagh, Hba-a1, Hba-x, Hcfc2, Hemgn, Heph, Hk1, Hmbs, Hmgb3, Hmox1, Hnrnph1, Hsd17b1, Htr1f, Idh2, Il2ra, Ing2, Ints3, Ints8, Iqce, Iqcj, Irag1,
Ireb2, Irf8, Itch, Itga8, Itgb3, Jak1, Jak2, Katnal1, Kcnb1, Kcne1, Kcne2, Kcnj6, Kcnk13, Kcnn4, Kctd1, Kctd9, Kdm3b, Kdm5c, Kel, Kif20a, Kit, Kitl, Klf13, Klf16, Klhl2,
Klhl5, Knstrn, Lclat1, Lcn2, Ldha, Lepr, Lhcgr, Limk1, Lin52, Lmo2, Lyplal1, Lyst, Marchf8, Mccc2, Mcl1, Mcmbp, Mdk, Me2, Med10, Med25, Mfsd2b, Mgat2, Mgat4b, Mgst3, Mir144,
Mir451a, Mki67, Mlx, Mmaa, Mon1b, Msn, Mtmr3, Myd88, Myo1c, Myo6, Mysm1, Nae1, Nckap1l, Necap2, Nelfcd, Nemp1, Nexmif, Nfx1, Nhlh2, Nipsnap1, Nmnat1, Nmt1, Npm1, Nptn, Nsun2,
Nt5c3, Ntaq1, Ntf5, Oaz2, Olah, Osbpl6, Osm, P2rx4, P3h3, Pa2g4, Pacsin2, Padi4, Paip1, Pak2, Pamr1, Parl, Pcdh18, Pcdhb10, Pcsk2, Pde10a, Pdgfb, Peds1, Pfdn6, Pgam5, Phf20l1,
Pigc, Pim1, Pklr, Plac9, Plcl2, Plekhf2, Pnpt1, Polg, Ppfibp1, Ppp1r15a, Ppp1r15b, Ppp2r2b, Ppp2r5c, Ppp6c, Prg4, Prkab1, Prkag1, Prkdc, Prkg1, Prmt9, Prpf38a, Prpf39, Prpf40a, Ptgis, Ptp4a2,
Ptprz1, Pygm, R3hcc1l, Rab10, Rab11a, Rab11b, Rab2a, Rab3il1, Rab3ip, Rab5a, Rad18, Rai14, Ranbp10, Ranbp3, Rasa3, Rcc2, Rcor3, Relch, Rev3l, Rft1, Rgl1, Rgs4, Rhbdf1, Rhd, Rhobtb3,
Rhou, Ric1, Rlim, Rnaseh2a, Rnf10, Rnf123, Rnf180, Rnf25, Rnf43, Rnps1, Rpa1, Rps12, Rps7, Rrbp1, Runx1, Rusc1, Sacs, Sap30, Satb2, Scarb2, Selenbp1, Septin14, Septin8, Serpina5, Sesn1,
Setd6, Sf3b1, Slc11a2, Slc15a3, Slc17a4, Slc25a33, Slc27a3, Slc29a1, Slc38a4, Slc3a1, Slc40a1, Slc44a5, Slc4a1, Slc7a5, Slfn1, Slfn14, Smap1, Smarcc2, Smarcd2, Smarce1, Snai2, Snx3, Son, Sox13, Sox21,
Spi1, Spred2, Spta1, Sptb, Srprb, St7, Stat1, Steap3, Stoml2, Stra6l, Stradb, Stx2, Stxbp1, Susd1, Syne2, Syt17, Tal1, Tbc1d4, Tbc1d9b, Tcim, Tdp1, Tenm1, Tent5c, Tex2, Tex21,
Tfap4, Tfr2, Tfrc, Thoc1, Thsd1, Timp3, Tmcc2, Tmem165, Tmem9b, Tmprss6, Tomt, Top2a, Tpcn1, Tpi1, Trappc2l, Trf, Trim10, Trim58, Trmt1, Trmt2a, Trpc2, Trpm6, Trrap, Trub1, Tsc22d2,
Tspan32, Tst, Ttc7, Ttyh3, Txnl1, Ubac1, Ube2e2, Ube2i, Ube2j2, Ubl7, Ubxn1, Uck2, Ulk1, Usp2, Usp32, Usp38, Utp18, Vezt, Vkorc1l1, Vps13b, Wars1, Wdr38, Wdr41, Wwtr1, Xbp1,
Xrcc3, Xrcc5, Ypel3, Zbtb43, Zc3h7a, Zcchc2, Zfand6, Zfp207, Zfp36, Zfp532, Zfp574, Zfp612, Zfp641, Zfp644, Zfp804a, Zswim1
